Gene list: PMC8858629-CTM2-12-e702-s007.xlsx-EC UP-Unnamed 0
Species: Homo sapiens
Database: Enrichr library Rummagene signatures
Study: PMC8858629
Set type: gene sets mined from supplementary tables of open-access papers
Resource: https://rummagene.com/

Labelled up (65):
- SNORC (secondary ossification center associated regulator of chondrocyte maturation)
- CCN2 (cellular communication network factor 2)
- NNMT (nicotinamide N-methyltransferase)
- GPRC5C (G protein-coupled receptor class C group 5 member C)
- SAA1 (serum amyloid A1)
- ZFP36L1 (ZFP36 like 1 zinc finger CCCH-type)
- GBP1 (guanylate binding protein 1)
- SERPINE2 (serpin family E member 2)
- AKR1C2 (aldo-keto reductase family 1 member C2)
- FNIP2 (folliculin interacting protein 2)
- CYP4F2 (cytochrome P450 family 4 subfamily F member 2)
- ARID5B (AT-rich interaction domain 5B)
- GADD45B (growth arrest and DNA damage inducible beta)
- TXNIP (thioredoxin interacting protein)
- TPM4 (tropomyosin 4)
- PTX3 (pentraxin 3)
- CDH19 (cadherin 19)
- TNFAIP6 (TNF alpha induced protein 6)
- UGP2 (UDP-glucose pyrophosphorylase 2)
- SAA2 (serum amyloid A2)
- MT2A (metallothionein 2A)
- SEMA3C (semaphorin 3C)
- AKR1C1 (aldo-keto reductase family 1 member C1)
- AKR1C3 (aldo-keto reductase family 1 member C3)
- RASL11B (RAS like family 11 member B)
- CHAD (chondroadherin)
- CCL20 (C-C motif chemokine ligand 20)
- LDHA (lactate dehydrogenase A)
- HAPLN1 (hyaluronan and proteoglycan link protein 1)
- TAF1D (TATA-box binding protein associated factor, RNA polymerase I subunit D)
- HMGB2 (high mobility group box 2)
- SAT1 (spermidine/spermine N1-acetyltransferase 1)
- SLC7A2 (solute carrier family 7 member 2)
- CCN5 (cellular communication network factor 5)
- MT1X (metallothionein 1X)
- ELL2 (elongation factor for RNA polymerase II 2)
- RPS4X (ribosomal protein S4 X-linked)
- HSD11B1 (hydroxysteroid 11-beta dehydrogenase 1)
- SRGN (serglycin)
- TENT5A (terminal nucleotidyltransferase 5A)
- DDX3Y (DEAD-box helicase 3 Y-linked)
- SEPTIN11 (septin 11)
- GBP3 (guanylate binding protein 3)
- AKR1C4 (aldo-keto reductase family 1 member C4)
- MMP3 (matrix metallopeptidase 3)
- RGCC (regulator of cell cycle)
- GBP2 (guanylate binding protein 2)
- GJA1 (gap junction protein alpha 1)
- AK3 (adenylate kinase 3)
- FN1 (fibronectin 1)
- MIA (MIA SH3 domain containing)
- PTP4A1 (protein tyrosine phosphatase 4A1)
- CYP4F12 (cytochrome P450 family 4 subfamily F member 12)
- SPARC (secreted protein acidic and cysteine rich)
- KLF9 (KLF transcription factor 9)
- CYP4F11 (cytochrome P450 family 4 subfamily F member 11)
- TOB1 (transducer of ERBB2, 1)
- PDK4 (pyruvate dehydrogenase kinase 4)
- EMP2 (epithelial membrane protein 2)
- RPS26 (ribosomal protein S26)
- RPS26P11 (ribosomal protein S26 pseudogene 11)
- ACTG1 (actin gamma 1)
- ANKRD28 (ankyrin repeat domain 28)
- PNRC1 (proline rich nuclear receptor coactivator 1)
- CYTL1 (cytokine like 1)
